Organism: Salmonella enterica Typhimurium LT2
Source: iModulonDB, dataset core
Method: independent component analysis of an RNA expression compendium
Expression variance explained: 0.65%

Member genes:
- proV (STM2809): glycine/betaine/proline transport protein [Inorganic ion transport and metabolism]
- proW (STM2810): glycine/betaine/proline transport protein [Inorganic ion transport and metabolism]
- proX (STM2811): glycine/betaine/proline transport protein [Amino acid transport and metabolism]

iModulon: proU iModulon
Category: Uncharacterized
